GO term: protein localization to microvillus
Species: Bos taurus
Database: Gene Ontology annotations
Description: A process in which a protein is transported to, or maintained in, a location within a microvillus.
Identifier: GO:1904106
Synonyms: protein localisation in microvillus; protein localisation to microvillus; protein localization in microvillus
Parent terms: is a protein localization to actin cytoskeleton
Aspect: biological process
Evidence codes: IEA electronic annotation; ISS sequence or structural similarity

Genes annotated directly (2):
- F6QSX2: involved in, IEA
- USH1C (USH1 protein network component harmonin): involved in, IEA; ISS
